OMIM Gene-Disease Associations
Organism: Homo sapiens
Source: Harmonizome
Disease- or phenotype-causing gene mutations for heritable human diseases or phenotypes curated from biomedical publications

## dystonia 16
Dystonia 16 (DYT16) is a very rare and newly discovered movement disorder which is characterized by early-onset progressive limb dystonia, laryngeal and oromandibular dystonia, and parkinsonism. (Orphanet Rare Disease Ontology, Orphanet_210571)
Genes: PRKRA

## townes-brocks syndrome
An autosomal dominant disease that is characterized by imperforate anus, dysplastic ears often associated with sensorineural and/or conductive hearing impairment, and thumb malformations. (Human Disease Ontology, DOID_0050887)
Genes: SALL1

## hypotrichosis 8
Genes: LPAR6

## huntington disease
A neurodegenerative disease and an autosomal dominant disease that is characterized by unwanted choreatic movements, behavioral and psychiatric disturbances and dementia and has_material_basis_in expansion of CAG triplet repeats (glutamine) resulting in neuron degeneration affecting muscle coordination, cognitive abilities. (Human Disease Ontology, DOID_12858)
Genes: HTT

## vohwinkel syndrome
Genes: GJB2

## {restless legs syndrome 7}
Genes: RLS7

## ovarian carcinoma
Tumors or cancer of the OVARY. These neoplasms can be benign or malignant. They are classified according to the tissue of origin, such as the surface EPITHELIUM, the stromal endocrine cells, and the totipotent GERM CELLS. (Experimental Factor Ontology, EFO_0001075)
Genes: RRAS2, SEPTIN9

## meacham syndrome
Meacham syndrome is a multiple malformation syndrome characterized by congenital diaphragmatic abnormalities, genital defects and cardiac malformations. (Orphanet Rare Disease Ontology, Orphanet_3097)
Genes: WT1

## enuresis, nocturnal, 1
Genes: ENUR1

## noonan syndrome 1
Genes: PTPN11

## lissencephaly 1
Genes: PAFAH1B1

## cystinosis, nephropathic
Genes: CTNS

## spinocerebellar ataxia 28
Genes: AFG3L2

## tetralogy of fallot
OMIM mapping confirmed by DO. [LS]. (Human Disease Ontology, DOID_6419)
Genes: GATA4, GATA6, GDF1, JAG1, TBX1, ZFPM2

## orofaciodigital syndrome i
Genes: OFD1

## craniosynostosis, nonspecific
Genes: FGFR2

## 2-aminoadipic 2-oxoadipic aciduria
Genes: DHTKD1

## brittle cornea syndrome 1
Genes: ZNF469

## synpolydactyly 3
Genes: SPD3

## aniridia
OMIM mapping confirmed by DO. [SN]. (Human Disease Ontology, DOID_12271)
Genes: PAX6

## ataxia-oculomotor apraxia 3
Genes: PIK3R5

## hypophosphatemic rickets
Genes: CLCN5

## image syndrome
A syndrome that is characterized by intrauterine growth restriction, metaphyseal dysplasia, adrenal hypoplasia congenita, genital abnormalities and has_physical_basis_in heterozygous mutation in the CDKN1C gene. (Human Disease Ontology, DOID_0050885)
Genes: CDKN1C

## spinocerebellar ataxia 8
Genes: ATXN8, ATXN8OS

## ?eagle-barrett syndrome
Genes: CHRM3

## 3-methylcrotonyl-coa carboxylase 1 deficiency
Genes: MCCC1

## gastroesophageal reflux
Retrograde flow of gastric juice (GASTRIC ACID) and/or duodenal contents (BILE ACIDS; PANCREATIC JUICE) into the distal ESOPHAGUS, commonly due to incompetence of the LOWER ESOPHAGEAL SPHINCTER. (Experimental Factor Ontology, EFO_0003948)
Genes: GER

## exudative vitreoretinopathy 4
Genes: LRP5

## ?nephronophthisis 9
Genes: NEK8

## noonan syndrome 8
Genes: RIT1

